Organism: Homo sapiens
Source: Alliance of Genome Resources disease annotations
Evidence codes: IAGP association of genotype and phenotype; IEA electronic annotation

Associated genes (1):
- PHKB (phosphorylase kinase regulatory subunit beta): implicated via orthology, IEA based on Phkb (Mmu) | implicated, IAGP

Disease: glycogen storage disease IXB
A glycogen storage disease IX characterized by autosomal recessive inheritance of hepatomegaly, short stature, hypotonia and accumulation of glycogen in both liver and muscle, without clinical symptoms, that has material basis in compound heterozygous mutation in the PHKB gene on chromosome 16q12.
Identifier: DOID:0111041
Synonyms: glycogenosis due to liver and muscle phosphorylase kinase deficiency; glycogenosis of liver and muscle, autosomal recessive; glycogenosis type 9B; glycogenosis type IXb; glycogen storage disease type 9B; glycogen storage disease type IXb
Parent terms: is a glycogen storage disease IX
